NCIH1869
Homo sapiens, Harmonizome dataset CCLE Cell Line Gene CNV Profiles

disease: squamous cell carcinoma (lung primary) (Cell Line Ontology, CLO_0008024)

Set type: cell line
Association: gene-cell line associations by copy number variation of gene across cell lines
Measurement: copy number variation by microarray

High copy number (722):
OR2T1 HSPB3 TRIM67 MIER3 SETD9 ANKRD55 SNX18 RAB3C TARS1 LOC340113 SLC45A2 AMACR C1QTNF3 RXFP3 ADAMTS12 SUB1 NPR3 GPBP1 ACTBL2 DDX4 GPX8 ARL15 NDUFS4 MAP3K1 CDH9
LOC340107 MTREX DHX29 MIR449A CDC20B MIR449B CCNO MIR449C MIR5687 MCIDAS RNF138P1 PLPP1 SLC38A9 PRDM9 LSP1P3 PURPL ZFR DROSHA MIR4279 C5orf22 CDH6 MTMR12 C1QTNF3-AMACR SRD5A1 CFAP90
FASTKD3 MIR4278 TENT4A LINC01018 UBE2QL1 MED10 LINC02145 ADCY2 IL6ST IL31RA LOC646719 SLC1A3 NUP155 CPLANE1 NIPBL GDNF TTC23L RAD1 DNAJC21 BRIX1 AGXT2 DAB2 C9 FYB1 RICTOR
RIMOC1 FBXO4 MROH2B PTGER4 TTC33 LOC100506548 SNORD72 RPL37 PRKAA1 CARD6 PMCHL1 WDR70 LOC442132 MTRR LINC01020 ICE1 NSUN2 ADAMTS16 MIR4458 MIR4458HG LOC729506 CDH18 PDZD2 IRX2-DT IRX2
PLCXD3 OXCT1 TAS2R1 MIR4636 SNORD123 SNHG18 GOLPH3 OSMR RAI14 IL7R NADK2 CAPSL SPEF2 UGT3A2 MIR580 SKP2 LMBRD2 UGT3A1 EGFLAM-AS4 PRLR CDH12 EGFLAM MIR3650 LOC648987 LOC153684
HMGCS1 CCL28 SELENOP NIM1K ANXA2R LOC100132356 ZBTB35 ATPSCKMT C7 GUSBP1 LOC401177 IRX1 MRPL36 NDUFS6 IRX4 MIR4277 LINC01019 C6 SEMA5A BASP1-AS1 BASP1 CCDC152 GHR RAP1A LOC285692
ANKRD33B ROPN1L MARCHF6 CCT5 DAP CMBL RANBP3L GAPT TMEM267 PAIP1 NNT C5orf34 MIR4637 OTULINL OTULIN ANKH PLK2 LOC100130744 MRPS30 CDH10 LOC728613 MYO10 ZNF622 RETREG1 MARCHF11
AKAP13 DNAH5 LIFR FBXL7 SDHAP3 MIR4457 CLPTM1L FGF10 TRIP13 LMO4 LINC01140 HS2ST1 LRRC14B CCDC127 PLEKHG4B SLC6A3 HCN1 BRD9 CLCA4 SH3GLB1 CLCA1 SELENOF LPCAT1 MIR4635 LOC100506688
NKD2 LINC01364 SDHA PDCD6 SLC9A3-OT1 MIR4456 AHRR EXOC3-AS1 EXOC3 SLC9A3 SLC6A19 FST CLCA3P SLC6A18 TERT BOK-AS1 HLA-H DDTL CEP72 MOCS2 LOC257396 DDT ZBTB18 DESI2 ADSS2
CTNND2 ITGA2 LINC01347 FH GSTT2B YWHAH-AS1 YWHAH MAP1LC3C SLC5A4 RFPL2 TRIO EXO1 LINC01194 SPMIP3 AP1B1P1 SLC5A1 CHML OPN3 LOC339529 CATSPERE LINC00207 SHISAL1 DRC8 RTL6 ZDHHC11
PLD5 TPPP DRG1 EIF4ENIF1 FBXO7 LINC02897 ZNF669 TIMP3 ZNF670 OR2L1P SGSM3 OR2L5 OR2AK2 RTCB RFPL3S RFPL3 LOC339666 BPIFC MIR4677 OR4F21 WDR64 PNPLA3 PNPLA5 SAMM50 HNRNPU
COX20 KMO NUP50-DT PISD EFCAB6-AS1 MPPED1 PATZ1 PIK3IP1 RABL2B KIF26B MCAT BIK LINC00229 ZNF496 VN1R5 NLRP3 GCSAML-AS1 OR2W5 OR2C3 OR2G3 OR2B11 GCSAML OR2G2 PARVG EFCAB6
MIR3916 OR2L3 OR2L2 OR2T4 OR2M1P SACK1F OR14C36 OR2T12 OR2T33 OR2M7 OR2M4 OR2M3 OR2M2 PRR14L LOC100130899 OR2M5 TDRP DEPDC5 MIR3909 TOM1 TTLL1 HMGXB4 MIR33A OR14A16 OR13G1
OR2W3 OR11L1 OR1C1 TRIM58 OR6F1 SFI1 TTLL12 PHETA2 NAGA GLOD4 TSPO SULT4A1 HMOX1 KIAA0930 MIR1249 NUP50 FBXO25 LOC286083 MCHR1 RASD2 APOL5 LINC01341 MB PACSIN2 CHADL
OR2T6 PARVB OR2T27 ZNF124 ADSL GRAP2 ZNF596 ZNF695 LOC255654 OR2L8 OR2T8 TNRC6B SMDT1 NDUFA6 MIR4764 ERICH1 ZNF670-ZNF695 SLC35E4 MIR3200 PES1 SEC14L6 TCN2 DUSP18 GAL3ST1 SDCCAG8
RGS7 MIR1281 LINC00898 RNF185 MIR3928 FOXRED2 MIR4766 ST13 TXN2 ACR ATP5MGL ARFGAP3 PHF21B INPP5J PLA2G3 RPL23AP82 APOL6 ENTHD1 SCCPDH EIF3D WBP2NL TFB2M DNAJB7 OR14I1 UPK3A
MIR596 SCUBE1 L3MBTL2 SEPTIN3 SMTN RBX1 CABP7 UQCR10 CCDC134 SIRAL2 AHCTF1 TUG1 LARGE-AS1 NIPSNAP1 PPP6R2 SDC4P SEC14L4 SEC14L3 PHF5A TOB2 ARSA RNU12 CYB5R3 SELENOM MIOX
ADM2 LMF2 NCAPH2 SBF1 NFAM1 SEC14L2 RNF215 MTFP1 CDPF1 PDGFB KBTBD11 ZNF692 ZNF672 MIR3124 SH3BP5L PGBD2 MIR3199-1 MIR3199-2 PITPNB TTC28-AS1 CLN8 A4GALT SHANK3 SYN3 MIR4762
RIBC2 SMC1B ATF4 RPS19BP1 ISX CNST EP300 CACNA1I SMIM45 TNFRSF13C OR2L13 SHISA8 FBLN1 CENPM LOC284933 DENND6B MORC2-AS1 CACNG2 CHKB-CPT1B CPT1B RFPL1 RFPL1S RANGAP1 THOC5 POLDIP3
MIR3201 SCO2 MCM5 XPNPEP3 ZMAT5 C22orf46P PLXNB2 HDAC10 MAPK12 MAPK11 SSTR3 C1QTNF6 IL2RB TMPRSS6 MORC2 POLR3H ACO2 WNT7B RAC2 PMM1 CSDC2 KIAA1656 CCDC157 CELSR1 GTSE1-DT
PKDREJ TTC38 TEF MIEF1 SNORD43 SNORD83A SNORD83B SNORD139 RPL3 LOC100506472 TAB1 MGAT3 MRTFA GTSE1 TRMU TYMP ASCC2 LYPD8 SYNGR1 XBP1 MN1 LOC730668 LIMK2 AKT3 SLC25A17
OGFRP1 ATXN10 PRR34 PRR34-AS1 TCF20 CHKB-DT MIR3619 CHKB SYCE3 KLHDC7B NF2 MAPK8IP2 IFT27 SNU13 PVALB SREBF2 CSF2RB NCF4 GRAMD4 ZNRF3-AS1 DESI1 XRCC6 APOL3 LINC00899 MIR4763
MIRLET7B APOL2 MIR4535 NOL12 MIRLET7A3 RHBDD3 EMID1 ZNRF3 ZC3H7B LL22NC01-81G9.3 OSBP2 TST MPST CIMIP4 KCTD17 CERK SLC12A7 CASTOR1 MEI1 TBC1D10A TUBGCP6 PPARA RBFOX2 GAS2L1 C22orf31
CYTH4 CCDC117 HSCB CYP2D6 CYP2D7 NDUFA6-DT APOL1 CHEK2 APOL4 MIR3653 SNORD125 AP1B1 RASL10A EWSR1 KREMEN1 ELFN2 TAFA5 LGALS1 MIRLET7BHG ZNF718 CDC42EP1 LGALS2 SH3BP1 OSM LIF
PDXP SELENOO DLGAP2 HORMAD2 MIR3667HG MIR658 MIR659 SF3A1 GALR3 ANKRD54 TBC1D22A RPL23AP53 EIF3L RUFY1 LINC01310 MYH9 GCAT H1-0 TRABD PANX2 TRIOBP MFNG CARD10 GGA1 HNRNPH1
MAFF MAML1 RRP7BP MIR4534 SOX10 POLR2F ZMAT4 ARHGAP8 CANX CBX7 SLC71A1 SLC35A3 SASS6 AGL POLN LRRC39 SQSTM1 LTC4S MIR1229 MGAT4B TBC1D9B MRNIP MIR340 CIMAP1B RNF130
APOBEC3D C22orf23 APOBEC3C MICALL1 C22orf42 APOBEC3H DBT TRMT13 APOBEC3A MIAT MIR548J MOV10L1 SLC16A8 CBX6 PICK1 DNAL4 TOMM22 SUN2 JOSD1 NPTXR TMEM184B GTPBP1 ZBED4 ARHGEF10 APOBEC3F
APOBEC3G FAM227A CBY1 MTMR3 MLC1 MIR553 RTCA APOBEC3B CRYBA4 TFIP11 SRRD HPS4 CSNK1E MIR5698 PALMD TPST2 DMC1 LOC90834 BRD1 SMYD3 OR2T5 KDELR3 KCNJ4 BAIAP2L2 MYOM2
DNAJA1P5 ALG12 PIM3 DDX17 CRELD2 ASPHD2 CRYBB1 EXTL2 SPATA31J1 PLPPR4 PLPPR5 IL17REL OLFM3 BEND6 GPR88 CDC14A SLC30A7 DPH5 S1PR1 RAB23 BAG2 SNX7

Low copy number (705):
LOC100132352, HIVEP2, GXYLT1, NRXN1, ITSN1, REDIC1, ABCD2, KIF21A, ALG10B, CPNE8, DNAI3, CDC25B, AP5S1, LRRK2, CNTN1, LOC401134, ZNF627, SLC24A4, ZBTB46, YIPF2, TIMM29, MIR199A1, TMED1, ACP5, ZNF653,
CNN1, PRKCSH, ELAVL3, ELOF1, ODAD3, ECSIT, RGL3, EPOR, SWSAP1, RAB3D, TMEM205, PLPPR2, ANGPTL8, RDH13, SLC2A13, CDC37, MIR1181, TYK2, PDE4A, CDKN2D, KRI1, MIR1238, ATG4D, S1PR5, MIR638,
C19orf38, CARM1, AP1M2, SLC44A2, QTRT1, CCDC159, KANK2, FAM86B1, MYO1H, RYR3, FDX2, ZGLP1, RAVER1, PACRG, MIR4748, ILF3-DT, ELOVL6, TSPAN16, SPC24, DOCK6, AMY2A, SEC22A, PDZRN4, DNM2, LOC100507205,
ICAM3, ILF3, LOC150935, ABL2, TAOK3, MIR3973, FJX1, TCERG1L, RAG1, RAG2, TRAF6, CSTF3-DT, CSTF3, C11orf91, USP8, SLC5A12, FBXO3, CCDC34, LIN7C, BBOX1, BDNF-AS, GABPB1-IT1, HDC, FIBIN, DTWD1,
MIR1343, ELF5, PAX6, SLC24A5, CTXN2, MYEF2, EIF3M, RCN1, DEPDC7, HIPK3, LINC00294, EID1, FGF7, MIR211, TRIM44, LOC283710, CAT, KLF13, BDNF, MIR4712, GABPB1-AS1, SLC27A2, LMO2, NAT10, NCOR1P1,
FSHB, ARL14EP, DUT, PRRG4, CCDC73, PAX6-AS1, LOC100134868, MTMR10, NSMCE3, FAN1, KIAA1549L, RHOV, CEP152, FAM90A2P, LOC100289656, CHAC1, VPS18, DLL4, WHAMMP2, SECISBP2L, MIR663A, MIR663AHG, CAPRIN1, IMMP1L, GREM1,
SCG5, RIMS1, MUC15, ARHGAP11A, AFG2B, GATM, MIR610, CST7, APIP, CD44, ALLC, FAM182B, KCNA4, TCP11L1, QSER1, SPINT1, TERB2, GGTLC1, COMMD9, ACSS1, DISP2, RNU6-16P, PHGR1, CST2, CCDC9B,
PAK6-AS1, PAK6, ANKRD63, PLCB2, CST8, CST13P, DCDC1, SLC28A2, COXFA4L3, MIR147B, SLC30A4, KIF18A, BLOC1S6, WHAMMP1, LGR4, GABPB1, IFTAP, CSTL1, NXT1, EHF, CST4, CST9, CST3, PPP1R14D, FLJ33581,
NANP, NINL, VSX1, ZNF337, LOC284798, APMAP, ENTPD6, IVD, KNSTRN, RPUSD2, MRPL42P5, PAMR1, BAHD1, CHST14, SORD, EMC4, NUTM1, LPCAT4, EMC7, PGBD4, THBS1, BUB1B, SRP14, CST1, SRP14-DT,
TRIM69, DUOXA2, DUOXA1, DUOX1, DUOX2, HMGN2P46, SQOR, KEAP1, NAPB, GZF1, CD93, LINC00656, CST11, PDHX, TMCO5A, LINC02915, TMCO5B, FAM182A, LTK, RPAP1, HERC2P10, EXD1, GJD2, ACTC1, JMJD7,
GINS1, ELL3, PIN4P1, SERF2, SERINC4, SERF2-C15ORF63, MIR1282, HYPK, NDUFAF4P1, COPS2, MIR4716, SHC4, HERC2P7, RMDN3, GCHFR, RAD51, ZFYVE19, RAD51-AS1, C15orf62, DNAJC17, KNL1, NOP10, CHRM5, GPR176, EIF3J,
EIF3J-DT, CTDSPL2, HERC2P9, TGM6, SNRPB, SNORD119, ZNF343, ADCY8, SNORD86, SNORA51, SNORD56, NOP56, MIR1292, SNORD57, SNORD110, TMEM239, PCED1A, C20orf141, CPXM1, DDRGK1, SLC4A11, FASTKD5, UBOX5, AVP, UBOX5-AS1,
OXT, GNRH2, MRPS26, ATP8B4, THBD, SSTR4, SLC1A2, INO80, GFRA4, PLA2G4B, JMJD7-PLA2G4B, MIR4310, GABRA5, MPPED2, FANCF, CCDC179, GAS2, PDYN, CHP1, OIP5-AS1, NDUFAF1, WHAMMP3, MIR3942, TYRO3, ITPKA,
GOLGA8IP, CST5, LOC145845, GOLM2, CST9L, ABHD12, GALK2, PDCD6IPP2, PYGB, GOLGA6L7, CATSPER2P1, PDIA3, WDR76, MFAP1, GOLGA8EP, CCDC32, MAPDA, TUBGCP4, LCMT2, ZSCAN29, PWAR1, SNORD116-8, SNORD115-2, SNORD115-1, SNORD116-24,
SNORD116-26, SNORD116-28, SNORD116-20, SNORD116-1, SNORD116-10, SNORD116-16, SNORD116-13, SNORD116-6, SNORD116-27, SNORD116-21, SNORD116-17, SNORD116-25, SNORD116-22, SNORD116-23, SNORD116-19, SNORD116-4, SNORD116-11, SNORD116-18, SNORD116-15, SNORD116-14, SNORD116-12, SNHG14, SNORD64, PWAR5, SNORD108,
SNORD107, PWARSN, SNURF, SNORD115-3, NPAP1, SLC12A6, EPB42, FSIP1, BMF, MIR627, MIR626, MGA, SNORD115-47, SNORD115-45, SNORD115-42, SNORD115-44, TMEM62, CCNDBP1, SNORD115-28, SNORD115-24, SNORD115-25, SNORD115-26, SNORD115-34, PWAR4, SNORD115-35,
SNORD115-41, SNORD115-40, SNORD115-48, SNORD115-38, SNORD115-23, SNORD115-39, SNORD115-22, SNORD115-37, SNORD115-33, SNORD115-30, SNORD115-32, SNORD115-31, LGSN, LZTS3, ITPA, WT1, TJP1, VPS16, OTUD7A, SPEF1, CENPB, SPRED1, LOC284788, LINC00261, TSLIG3B,
ADAM33, RASGRP1, LINC02694, LINC00929, MIR4510, ZNF770, SVIP, OIP5, CSNK1A1P1, NUSAP1, RTF1, DEFB109A, ANP32AP1, FBN1, NKX2-2, MAPKBP1, CD59, HAUS2, STARD9, LRRC57, CDAN1, SNAP23, TTBK2, CAPN3, ZNF106,
MAP1A, SNORD116-2, SNORD116-5, SNORD116-7, SNORD116-9, SNORD116-3, SNORD116-29, KATNBL1, GANC, VPS39, TMEM87A, SNORD115-20, TGM3, TUBGCP5, UBR1, SNORD115-27, ATRN, IDH3B, DNAAF9, EBF4, ABTB2, PAX1, ADISSP, NKX2-4, XRN2,
METTL15, CHGB, SIGLEC1, LOC643406, LOC100289473, STK35, SIRPA, SLC17A6, ANO5, PROKR2, PCNA, TMEM230, PCNA-AS1, SLC12A1, NIPA1, MEIS2, FRMD5, TP53BP1, TGM7, PWRN1, FAM227B, SNORD115-14, SNORD115-15, SNORD115-19, SNORD115-17,
SNORD115-16, SNORD115-21, SNORD115-18, SNORD115-13, CALCB, CALCA, COPB1, SIRPG, PTP4A1, DPH6, PTH, PLA2G4D, WT1-AS, PTPRA, SEL1L2, NDUFAF5, ESF1, TRMT6, HSPA12B, FOXA2, GPCPD1, MIR3192, RBBP9, POLR3F, MIR4715,
BTBD3, SEC23B, SMIM26, AQR, HERC2P2, LINC01433, ADRA1D, PATL2, SLC23A2, PRNT, PRNP, PRND, TGM5, TMC2, CYP2R1, PDE3B, EIF2AK4, UBE3A, ANO3, BMP2, RASSF10, SNAP25, ELP4, ANKEF1, KIZ,
LINC01432, LAMP5, CRLS1, MCM8, ISM1-AS1, LRRN4, HAO1, TMX4, PRR5L, SHLD1, LDLRAD3, SPTBN5, LINC00658, LINC00851, DZANK1, KAT14, PET117, ZNF133, SCP2D1, LINC00652, LOC100270804, LDLR, CDIN1, LDHA, SAA1,
MRGPRX3, SAA3P, SAAL1, LOC494141, SAA2-SAA4, SAA2, SAA4, NDN, MIR4508, MKRN3, SPG11, LOC283683, BTBD10, AVEN, PRMT3, HTATIP2, LINC00958, RRAS2, SPO11, PSMA1, MKKS, MTRNR2L3, JAG1, LOC339593, NAA20,
ISM1, OTOR, SNRPB2, C11orf58, MIR103A2, MIR103B2, PANK2, MGME1, OVOL2, PIK3C2A, PPIP5K1, SCP2D1-AS1, MRGPRX4, CDS2, KCNC1, MYOD1, TPH1, TSG101, LDHAL6A, SPTY2D1, IGSF22, MISFA, TMEM86A, UEVLD, MAGEL2,
NIPA2, DBX1, B2M, PHF3, TASP1, BMAL1, RBM38, MIR4325, PARVA, INSM1, CRNKL1, RIN2, SYNDIG1, USH1C, FERMT1, LOC100130264, SNORD17, SNX5, NUCB2, NCR3LG1, OR7E14P, CKMT1B, LDHC, GTF2H1, MIR4486,
LOC100126784, MIR4694, APBA2, SMOX, TRPM1, RNF24, MRGPRX2, MIR548A2, NAV2-AS5, LOC440028, SWAP70, SNORD115-11, SNORD115-36, SNORD115-43, SNORD115-29, CTCFL, BMP7, RAE1, PWRN2, BFSP1, DSTN, GOLGA6L1, HPS5, RPS13, MTRNR2L8,
MIR4485, ADM, SNAP25-AS1, RHOG, PGAP2, ZDHHC13, SBF2-AS1, PLA2G4E, EHD4, RALGAPA2, PAK5, FKBP1A, SLX4IP, RAD21L1, GOLGA8T, FAM110A, BANF2, PCSK2, RRBP1, SMARCA4, SOX6, SERGEF, ZBED5, SNORD97, EIF4G2,
ZBED5-AS1, LYVE1, RNF141, SIRPD, OR7E12P
